microRNA set: NONHSAG005500
Species: Homo sapiens
Database: miEAA, NPInter mature

microRNAs (1):
- hsa-miR-412-3p
